Organism: Mus musculus
Source: Gene Ontology annotations
Aspect: biological process
Evidence codes: IEA electronic annotation; ISO sequence orthology; ISS sequence or structural similarity

Genes annotated directly (3):
- Rora (RAR-related orphan receptor alpha): involved in, ISS; IEA; ISO
- Insig1 (insulin induced gene 1): involved in, IEA; ISO
- Rorc (RAR-related orphan receptor gamma): involved in, ISO

Further genes annotated to more specific terms (19):
Insig2, Ces1e, Mlc1, Gpr155, Inhba, Nfe2l1, Pck1, Lrp6, Smo, Cyp7a1, Abca1, Inhbb, Dag1, Ces1a, Ptch1, Osbpl7, Ces1f, Gpld1, Akt1

GO term: cellular response to sterol
Any process that results in a change in state or activity of a cell (in terms of movement, secretion, enzyme production, gene expression, etc.) as a result of a sterol stimulus.
Identifier: GO:0036315
Parent terms: is a response to sterol; is a cellular response to lipid; is a cellular response to oxygen-containing compound
Child terms with annotated genes: SREBP-SCAP complex retention in endoplasmic reticulum (4); cellular response to cholesterol (16)
